# DNA-templated transcription initiation

Organism: Candida parapsilosis CDC317
Source: Gene Ontology annotations
Aspect: biological process
Evidence codes: IEA electronic annotation

The initial step of transcription, consisting of the assembly of the RNA polymerase preinitiation complex (PIC) at a gene promoter, as well as the formation of the first few bonds of the RNA transcript. Transcription initiation includes abortive initiation events, which occur when the first few nucleotides are repeatedly synthesized and then released, and ends when promoter clearance takes place.

Genes annotated directly: acts upstream of or within, IEA (11):
CPAR2_107870 CPAR2_202430 CPAR2_303050 CPAR2_502440 CPAR2_800660 CPAR2_801540 CPAR2_808600 RPB4 RPB7 TAF4 TBP1

Further genes annotated to more specific terms (28):
BRF1, CPAR2_108750, CPAR2_109360, CPAR2_201310, CPAR2_204530, CPAR2_206330, CPAR2_207040, CPAR2_212200, CPAR2_214110, CPAR2_302190, CPAR2_400480, CPAR2_401530, CPAR2_401940, CPAR2_403970, CPAR2_803330, CPAR2_805660, GCN5, MED19, MED8, PZF1, RPB11, RPO21, RPO41, RRN11, SUA71,
TAF60, TFA1, TFC4

Identifier: GO:0006352
Synonyms: DNA-dependent RNA polymerase complex assembly at promoter; DNA-dependent transcription, initiation; DNA-templated transcription, initiation; initiation of DNA-dependent transcription; initiation of transcription, DNA-dependent
Parent terms: is a RNA biosynthetic process; part of DNA-templated transcription
Child terms with annotated genes: transcription initiation at RNA polymerase I promoter (4); transcription initiation at RNA polymerase II promoter (20); transcription initiation at RNA polymerase III promoter (6); transcription initiation at mitochondrial promoter (1); transcription preinitiation complex assembly (3)
